hoxa3
Homo sapiens, Harmonizome dataset GeneRIF Biological Term Annotations

homeobox A3. In vertebrates, the genes encoding the class of transcription factors called homeobox genes are found in clusters named A, B, C, and D on four separate chromosomes. Expression of these proteins is spatially and temporally regulated during embryonic development. This gene is part of the A cluster on chromosome 7 and encodes a DNA-binding transcription factor which may regulate gene expression, morphogenesis, and differentiation. Three transcript variants encoding two different isoforms have been found for this gene. [provided by RefSeq, Jul 2008] (NCBI Entrez Gene Database, 3200)

Set type: biological term
Association: gene-biological term associations from literature-supported statements describing functions of genes
Measurement: association by literature curation

Genes (3):
- HOXA3 (homeobox A3)
- HOXB13 (homeobox B13)
- HOXB3 (homeobox B3)
